Organism: Mus musculus
Source: miEAA, GO Annotations indirect mature

microRNAs (4):
- mmu-miR-3097-3p
- mmu-miR-329-3p
- mmu-miR-362-3p
- mmu-miR-717

microRNA set: nitrite transport (GO:0015707)
